Organism: Rattus norvegicus
Source: PathWhiz, Enrichment Map gene sets
Note: members projected from human orthologs

Genes (26):
Abat, Acaa2, Acadm, Acads, Acadsb, Acat1, Aldh2, Aldh6a1, Aox1, Auh, Bcat1, Bckdha, Bckdhb, Dbt, Dld, Echs1, Hibadh, Hibch, Hmgcl, Hmgcs2, Hsd17b10, Ivd, Mccc1, Mccc2, Oxct1,
Pccb

Pathway: 3-Hydroxyisobutyric Aciduria
Identifier: PW000498
